Phenotype: increased endoplasmic reticulum stress
Species: Mus musculus
Database: Mouse Genome Informatics, Mammalian Phenotype annotations of single-gene genotypes
Description: increase in the accumulation of misfolded or unfolded proteins in the endoplasmic reticulum lumen; this accumulation may be stimulated by genetic or environmental factors
Identifier: MP:0020354
Synonyms: enhanced ER stress; increased ER stress
Parent terms: is a abnormal endoplasmic reticulum stress

Genes whose perturbation gives this phenotype (29):
- Ccpg1 (cell cycle progression 1): Ccpg1<tm1a(EUCOMM)Hmgu>/Ccpg1<tm1a(EUCOMM)Hmgu> PMID:29290589
- Clcc1 (chloride channel CLIC-like 1): Clcc1<m1J>/Clcc1<m1J> PMID:25698737
- Col10a1 (collagen, type X, alpha 1): Col10a1<tm1.1Rpbh>/Col10a1<tm1.1Rpbh> PMID:19834559; Col10a1<tm2.1Rpbh>/Col10a1<+> PMID:30010889; Col10a1<tm2.1Rpbh>/Col10a1<tm2.1Rpbh> PMID:30010889
- Copg1 (coatomer protein complex, subunit gamma 1): Copg1<em1Geha>/Copg1<em1Geha> PMID:33529166
- Creld2 (cysteine-rich with EGF-like domains 2): Creld2<tm1.1Emass>/Creld2<tm1.1Emass> PMID:34549824
- Eef1d (eukaryotic translation elongation factor 1 delta): Eef1d<tm1.2Mkma>/Eef1d<tm1.2Mkma> PMID:30333725
- Gbf1 (golgi-specific brefeldin A-resistance factor 1): Gbf1<em1Xzha>/Gbf1<+> PMID:39110251
- Impg2 (interphotoreceptor matrix proteoglycan 2): Impg2<em1Xjz>/Impg2<em1Xjz> PMID:32242237
- Kcnh6 (potassium voltage-gated channel, subfamily H (eag-related), member 6): Kcnh6<em1Jkya>/Kcnh6<em1Jkya> PMID:30590050
- Mpz (myelin protein zero): Mpz<tm3.1Wra>/Mpz<tm3.1Wra> PMID:22689911
- Muc2 (mucin 2): Muc2<wnn>/Muc2<wnn> PMID:18318598; Muc2<eey>/Muc2<eey> PMID:18318598
- Nmnat1 (nicotinamide nucleotide adenylyltransferase 1): Nmnat1<tm1Ruch>/Nmnat1<tm1d(EUCOMM)Wtsi> PMID:29674119
- Pla2g6 (phospholipase A2, group VI): Pla2g6<tm1.1Hlw>/Pla2g6<tm1.1Hlw> PMID:30088174
- Plod2 (procollagen lysine, 2-oxoglutarate 5-dioxygenase 2): Plod2<em1Kaat>/Plod2<em1Kaat> PMID:30905411
- Plp2 (proteolipid protein 2): Plp2<tm1Dva>/Y PMID:26512060
- Prxl2a (peroxiredoxin like 2A): Prxl2a<tm1(KOMP)Vlcg>/Prxl2a<tm1(KOMP)Vlcg> PMID:26629401
- Reep6 (receptor accessory protein 6): Reep6<em2Ruch>/Reep6<em2Ruch> PMID:28475715
- Rhbdd1 (rhomboid domain containing 1): Rhbdd1<tm1.1Mfm>/Rhbdd1<tm1.1Mfm> PMID:35436469
- Rnf186 (ring finger protein 186): Rnf186<tm1Ktak>/Rnf186<tm1Ktak> PMID:27381925; Rnf186<em1Ktak>/Rnf186<em1Ktak> PMID:27381925
- Sec23a (SEC23 homolog A, COPII coat complex component): Sec23a<Gt(RRE297)Byg>/Sec23a<Gt(RRE297)Byg> PMID:26494538
- Sel1l (sel-1 suppressor of lin-12-like (C. elegans)): Sel1l<Gt(CA0017)Wtsi>/Sel1l<Gt(CA0017)Wtsi> PMID:20170518
- Sgpp2 (sphingosine-1-phosphate phosphatase 2): Sgpp2<tm1Rlp>/Sgpp2<tm1Rlp> PMID:27059959
- Sidt2 (SID1 transmembrane family, member 2): Sidt2<tm1.1Hzha>/Sidt2<tm1.1Hzha> PMID:27233614
- Snap29 (synaptosomal-associated protein 29): Snap29<tm1b(EUCOMM)Wtsi>/Snap29<tm1b(EUCOMM)Wtsi> PMID:26747696
- Stim1 (stromal interaction molecule 1): Stim1<tm3Ics>/Stim1<+> PMID:34359900
- Tmco1 (transmembrane and coiled-coil domains 1): Tmco1<tm1Tsta>/Tmco1<tm1Tsta> PMID:29467381
- Tmem258 (transmembrane protein 258): Tmem258<tm1.1(KOMP)Vlcg>/Tmem258<+> PMID:27974209
- Tmtc4 (transmembrane and tetratricopeptide repeat containing 4): Tmtc4<tm1(KOMP)Vlcg>/Tmtc4<tm1(KOMP)Vlcg> PMID:30188326
- Umod (uromodulin): Umod<em1Duf>/Umod<+> PMID:28990932
